Organism: Homo sapiens
Source: Harmonizome dataset InterPro Predicted Protein Domain Annotations
Set type: protein domain
Association: protein-protein domain associations by sequence similarity to domain signatures
Measurement: association by computational motif search

Genes (7):
FXYD1, FXYD2, FXYD3, FXYD4, FXYD5, FXYD6, FXYD7

Gene set: Ion-transport regulator, FXYD motif
Link: https://www.ebi.ac.uk/interpro/entry/IPR000272
